# Lymphangioleiomyomatosis

Organism: Homo sapiens
Source: Harmonizome dataset DisGeNET Gene-Disease Associations
Set type: disease
Association: gene-disease associations curated from genetic association studies
Measurement: genetic association by data aggregation from genome-wide association and other genetic association studies

Genes (94):
- PDCD1 (programmed cell death 1)
- YWHAZ (tyrosine 3-monooxygenase/tryptophan 5-monooxygenase activation protein zeta)
- DES (desmin)
- MMP14 (matrix metallopeptidase 14)
- TSC1 (TSC complex subunit 1)
- SFTPD (surfactant protein D)
- COL18A1 (collagen type XVIII alpha 1 chain)
- CD44 (CD44 molecule (IN blood group))
- ACTB (actin beta)
- MTOR (mechanistic target of rapamycin kinase)
- ALDH1A1 (aldehyde dehydrogenase 1 family member A1)
- CYP19A1 (cytochrome P450 family 19 subfamily A member 1)
- PMEL (premelanosome protein)
- PLG (plasminogen)
- RNF19A (ring finger protein 19A, RBR E3 ubiquitin protein ligase)
- RPS6KB1 (ribosomal protein S6 kinase B1)
- PTGS2 (prostaglandin-endoperoxide synthase 2)
- GPNMB (glycoprotein nmb)
- HES1 (hes family bHLH transcription factor 1)
- PDPN (podoplanin)
- IFNB1 (interferon beta 1)
- MMP2 (matrix metallopeptidase 2)
- A1BG (alpha-1-B glycoprotein)
- HMGA2 (high mobility group AT-hook 2)
- MMP1 (matrix metallopeptidase 1)
- CRK (CRK proto-oncogene, adaptor protein)
- CTNNB1 (catenin beta 1)
- AIMP2 (aminoacyl tRNA synthetase complex interacting multifunctional protein 2)
- GJA1 (gap junction protein alpha 1)
- PDGFC (platelet derived growth factor C)
- IGF1 (insulin like growth factor 1)
- FOSL1 (FOS like 1, AP-1 transcription factor subunit)
- RPS6 (ribosomal protein S6)
- SERPINE1 (serpin family E member 1)
- MAPK14 (mitogen-activated protein kinase 14)
- MAPK1 (mitogen-activated protein kinase 1)
- AHSA1 (activator of HSP90 ATPase activity 1)
- EGF (epidermal growth factor)
- GGPS1 (geranylgeranyl diphosphate synthase 1)
- IGF2 (insulin like growth factor 2)
- CCL2 (C-C motif chemokine ligand 2)
- IGFBP2 (insulin like growth factor binding protein 2)
- ING4 (inhibitor of growth family member 4)
- CD274 (CD274 molecule)
- EDN1 (endothelin 1)
- ESR1 (estrogen receptor 1)
- PLB1 (phospholipase B1)
- SLC12A3 (solute carrier family 12 member 3)
- LGALS3 (galectin 3)
- CTSK (cathepsin K)
- TESC (tescalcin)
- AGT (angiotensinogen)
- JAG2 (jagged canonical Notch ligand 2)
- EPHB2 (EPH receptor B2)
- DDR2 (discoidin domain receptor tyrosine kinase 2)
- EGFR (epidermal growth factor receptor)
- SMN1 (survival of motor neuron 1, telomeric)
- DDR1 (discoidin domain receptor tyrosine kinase 1)
- POLDIP2 (DNA polymerase delta interacting protein 2)
- CXCL5 (C-X-C motif chemokine ligand 5)
- TNF (tumor necrosis factor)
- SOX9 (SRY-box transcription factor 9)
- REN (renin)
- CPT1A (carnitine palmitoyltransferase 1A)
- MMP7 (matrix metallopeptidase 7)
- TIMP3 (TIMP metallopeptidase inhibitor 3)
- VEGFA (vascular endothelial growth factor A)
- PARP1 (poly(ADP-ribose) polymerase 1)
- GC (GC vitamin D binding protein)
- SMN2 (survival of motor neuron 2, centromeric)
- PLAAT3 (phospholipase A and acyltransferase 3)
- GRAP2 (GRB2 related adaptor protein 2)
- PRL (prolactin)
- SRF (serum response factor)
- ACE (angiotensin I converting enzyme)
- LMNA (lamin A/C)
- MMP9 (matrix metallopeptidase 9)
- VEGFD (vascular endothelial growth factor D)
- PLA2G1B (phospholipase A2 group IB)
- PLAU (plasminogen activator, urokinase)
- TNFRSF11B (TNF receptor superfamily member 11b)
- UBASH3B (ubiquitin associated and SH3 domain containing B)
- STAT3 (signal transducer and activator of transcription 3)
- IFNA13 (interferon alpha 13)
- VEGFC (vascular endothelial growth factor C)
- SELL (selectin L)
- TSC2 (TSC complex subunit 2)
- CTLA4 (cytotoxic T-lymphocyte associated protein 4)
- SPP1 (secreted phosphoprotein 1)
- ANXA6 (annexin A6)
- SFTPA1 (surfactant protein A1)
- IFNA1 (interferon alpha 1)
- BSG (basigin (Ok blood group))
- SFTPA2 (surfactant protein A2)

Link: https://www.disgenet.org/browser/0/1/0/C0751674
